Organism: Drosophila melanogaster
Source: FlyEnrichr library GO Biological Process GeneRIF Predicted zscore
Set type: genes predicted for the term from their co-expression with genes already linked to it

Genes (114):
- 2mit (2mit)
- 5-HT1A (5-hydroxytryptamine (serotonin) receptor 1A)
- 5-HT2B (5-hydroxytryptamine (serotonin) receptor 2B)
- Ace (Acetylcholine esterase)
- Actbeta (Activin-beta)
- AGO1 (Argonaute-1)
- Alk (Anaplastic lymphoma kinase)
- alphaSnap (alpha Soluble NSF attachment protein)
- aPKC (atypical protein kinase C)
- Aplip1 (APPL-interacting protein 1)
- Appl (beta amyloid protein precursor-like)
- Atg1 (Autophagy-related 1)
- bchs (blue cheese)
- brp (bruchpilot)
- Cadps (Calcium-dependent secretion activator)
- CaMKII (Calcium/calmodulin-dependent protein kinase II)
- CASK (CASK)
- chn (charlatan)
- cmpy (crimpy)
- comt (comatose)
- Cow (Carrier of Wingless)
- cpx (complexin)
- Csp (Cysteine string protein)
- csw (corkscrew)
- Ddc (Dopa decarboxylase)
- dlg1 (discs large 1)
- Dlip3 (Dorsal interacting protein 3)
- dnc (dunce)
- Dop1R1 (Dopamine 1-like receptor 1)
- Dop1R2 (Dopamine 1-like receptor 2)
- DopEcR (Dopamine/Ecdysteroid receptor)
- Dscam2 (Down syndrome cell adhesion molecule 2)
- eIF4EHP (eukaryotic translation initiation factor 4E homologous protein)
- elav (embryonic lethal abnormal vision)
- EndoA (Endophilin A)
- Eph (Eph receptor tyrosine kinase)
- Ephrin (ephrin)
- ey (eyeless)
- Fife (fife)
- FMRFaR (FMRFamide Receptor)
- fred (friend of echinoid)
- futsch (futsch)
- fwe (flower)
- Galphao (G protein alpha subunit o)
- Gfrl (Glial cell line-derived neurotrophic family receptor-like)
- Ggamma1 (G protein gamma subunit 1)
- hook (hook)
- Hr3 (Hormone receptor 3)
- Hr38 (Hormone receptor-like in 38)
- Hs3st-A (Heparan sulfate 3-O sulfotransferase-A)
- Hs3st-B (Heparan sulfate 3-O sulfotransferase-B)
- inaE (inactivation no afterpotential E)
- jeb (jelly belly)
- Khc-73 (Kinesin heavy chain 73)
- lap (like-AP180)
- Lar (Leukocyte-antigen-related-like)
- Lgr1 (Leucine-rich repeat-containing G protein-coupled receptor 1)
- Lis-1 (Lissencephaly-1)
- Lrp4 (LDL receptor related protein 4)
- mei-P26 (meiotic P26)
- mGluR (metabotropic Glutamate Receptor)
- miple1 (midkine and pleiotrophin 1)
- Nep3 (Neprilysin 3)
- Nlg2 (Neuroligin 2)
- Nlg3 (Neuroligin 3)
- Nrx-1 (Neurexin 1)
- nSyb (neuronal Synaptobrevin)
- Oamb (Octopamine receptor in mushroom bodies)
- Octalpha2R (alpha2-adrenergic-like octopamine receptor)
- pan (pangolin)
- Pde6 (Phosphodiesterase 6)
- pHCl-1 (pH-sensitive chloride channel 1)
- Pka-C1 (Protein kinase, cAMP-dependent, catalytic subunit 1)
- Plc21C (Phospholipase C at 21C)
- pre-mod(mdg4)-AD (pre-mod(mdg4)-AD)
- Pur-alpha (Purine-rich binding protein-alpha)
- Pvf3 (PDGF- and VEGF-related factor 3)
- qvr (quiver)
- Rab3 (Rab3)
- RabX4 (RabX4)
- Rbfox1 (RNA-binding Fox protein 1)
- Rbp (RIM-binding protein)
- rg (rugose)
- rk (rickets)
- rl (rolled)
- Rtnl1 (Reticulon-like1)
- rut (rutabaga)
- Schip1 (Schwannomin interacting protein 1)
- sdt (stardust)
- Sema1a (Semaphorin 1a)
- Sh (Shaker)
- shakB (shaking B)
- Shal (Shaker cognate l)
- shi (shibire)
- side (sidestep)
- Snap25 (Synaptosomal-associated protein 25kDa)
- SPR (Sex peptide receptor)
- sr (stripe)
- Suv3 (Suv3 helicase)
- Sxl (Sex lethal)
- Syn (Synapsin)
- Syt1 (Synaptotagmin 1)
- Syt4 (Synaptotagmin 4)
- Ten-a (Tenascin accessory)
- ths (thisbe)
- TkR86C (Tachykinin-like receptor at 86C)
- Tob (Transducer of ERBB2)
- tow (target of wingless)
- toy (twin of eyeless)
- tutl (turtle)
- unc-104 (uncoordinated-104)
- unc-13 (unc-13)
- unc79 (uncoordinated 79)
- Zyx (Zyxin)

Gene list: ionotropic glutamate receptor signaling pathway (GO:0035235)
